# H3K27me3 CD4+ CD25int CD127+ Tmem Primary Cells

Organism: Homo sapiens
Source: Enrichr library Epigenomics Roadmap HM ChIP-seq
Set type: genes marked by a histone modification in a cell type, from ChIP-seq
Resource: http://www.roadmapepigenomics.org/

Genes (925):
AADAC ACHE ACOT12 ACOXL ACTL6B ACTN2 ADAM11 ADAM32 ADAMTS1 ADAMTS16 ADAMTS9 ADAP2 ADARB2 ADCY4 ADCY6 ADD2 ADORA1 AFAP1L1 AHCY AHNAK2 AK4 AK4P3 AKR7A2 AKR7A3 AKR7L
ALDH1A3 ALDH2 ALK ALOX15 ALPL ALX3 AMOTL1 AMOTL2 ANGPT1 ANGPTL4 ANK1 ANKRD34B ANKRD45 ANKS1B ANKS4B ANPEP ANXA3 AP3B2 APCS APOB APOE AQP9 ARHGAP40 ARHGAP8 ARHGEF10
ARHGEF11 ARHGEF37 ARHGEF40 ARL5C ARSJ ASAP2 ASB4 ASCL2 ASS1 ATOH1 ATOH7 ATP1B2 ATP2B2 ATP2C2 ATRNL1 B3GAT2 B3GNT5 B4GALNT2 BACE1 BAZ2B BCAM BCAT1 BCL2L2 BDKRB1 BDKRB2
BEGAIN BEND6 BHLHE41 BMP2 BMP6 BMPR1B BSN BSPRY C1QL3 C1QTNF2 C1QTNF4 C2CD4A CA3 CA4 CACNA1G CACNA2D1 CACNB4 CADPS2 CALB1 CALCA CAMK2B CAMKV CAP2 CAPN13 CARD6
CASKIN1 CASZ1 CBS CBX2 CCDC152 CCDC169 CCDC169-SOHLH2 CCDC60 CCDC68 CCDC8 CCDC85A CCL1 CCR10 CD1D CD209 CD34 CD86 CD8A CDA CDC14B CDC14C CDCA7 CDH11 CDH13 CDH22
CDH6 CDHR1 CDHR5 CDO1 CELF4 CELSR3 CERKL CGREF1 CH25H CHAD CHGB CHL1 CHRD CHRNB2 CHST1 CHST13 CHST4 CHST5 CHST6 CLDN1 CLDN11 CLDN3 CLDN5 CLDN7 CLEC2L
CLMP CLVS2 CMTM2 CNIH3 CNPY1 CNRIP1 CNTFR CNTN4 CNTNAP1 CNTNAP5 COCH COL11A1 COL18A1 COL23A1 COL24A1 COL25A1 COL4A3 COL4A4 COL4A5 COL4A6 COL5A3 COL6A5 COL8A1 COL9A2 COL9A3
COPZ2 COXFA4L2 CPE CPNE4 CPNE5 CPNE9 CPZ CR2 CRABP1 CREB3L1 CRHBP CSMD3 CST6 CTNNA3 CUX2 CYB5R2 CYP11A1 CYP26B1 CYP27A1 CYP27B1 CYP2S1 CYP39A1 CYP4F11 CYP4F12 CYP4F2
CYS1 CYYR1 DACH1 DBX2 DDIT4L DDN DEFB123 DES DGAT2 DGKG DGKI DGKK DKK1 DKK2 DKKL1 DLL3 DLL4 DLX4 DMRT1 DNAH8 DNAJC6 DOC2A DOC2B DOCK6 DOK1
DOK6 DPF3 DPYSL2 DPYSL3 DRD4 DTNA DUOX1 DUOX2 DUSP15 DUSP26 DYDC1 DYDC2 EBI3 EDARADD EFNB3 EGFL6 EGLN3 EGR2 EGR4 EHD2 EIF4E1B ELAVL4 ELFN1 ELMOD1 ELOVL7
EMID1 EMP2 ENPP5 ENPP6 EPB41L4B EPHA7 EPHB4 EPHX4 EPOR EREG ERG ESRP1 ESYT3 ETV4 EVC2 FA2H FADS1 FADS6 FAM110C FAM124A FAM131C FAM162B FAM171A2 FAM171B FAM181B
FAM20A FAM3B FAT4 FBLIM1 FBLN2 FBXO17 FEZ1 FGF12 FGF17 FGF20 FHAD1 FKBP1B FKBP9 FNDC1 FNDC4 FOSL1 FOXE3 FOXJ1 FRMD4B FSTL1 FSTL3 FSTL4 FZD2 FZD4 GAB1
GABRB1 GADL1 GAL GALNT9 GALR1 GALR2 GAS2L3 GAS6 GATA6 GBX2 GCKR GDF15 GDF7 GEM GFI1B GFPT2 GFRA1 GJB3 GJB6 GLI3 GLIS1 GLIS3 GLT8D2 GNA14 GNAI1
GNAS-AS1 GNG11 GNG12 GPM6A GPR101 GPR158 GPR161 GPR6 GPR62 GPR83 GPRC5A GPRC5B GPRIN2 GPX8 GRB7 GRHL3 GRIA2 GRIA3 GRIA4 GRIN2B GRIN2D GRIN3B HAAO HAP1 HAPLN2
HBQ1 HCRTR1 HECW2 HELT HEPACAM HEY2 HHIP HHIPL1 HIF3A HMCN1 HMGA2 HOMER1 HOXA2 HOXA5 HOXB13 HOXD12 HPCA HPSE2 HR HS3ST1 HSPA12B HTR1B HUNK IGF2-AS IGFBP1
IGFBP7 IGLL1 IGLL5 IL11 IL12RB2 IL20 IL23R IL6 INHA INSM2 IQGAP3 IQSEC2 IRAK3 ITGA8 ITGB5 ITIH2 IVL JAG1 JPH1 JPH2 KANK4 KBTBD12 KCNA4 KCNA7 KCNC2
KCNC3 KCNE3 KCNG4 KCNH6 KCNIP1 KCNJ4 KCNJ5 KCNK12 KCNK4 KCNMB4 KCNN1 KCNN3 KCNT1 KCTD3 KDELR3 KIAA1217 KIF26B KIF7 KIRREL2 KISS1R KLC3 KLK13 KLK4 KLK8 KLRC4-KLRK1
KLRK1 KRT222 KRT24 KRT28 KRT7 KRTAP3-3 KSR2 LAD1 LAG3 LAMB1 LAMC2 LBX2 LCN10 LEP LGR6 LHCGR LHX3 LHX9 LIN28A LINGO3 LIPG LMOD1 LOX LOXL2 LOXL4
LPCAT2 LPL LPO LRFN5 LRP2 LRRC25 LRRC32 LRRC52 LRRC8E LRRK1 LRTM2 LTBR LTF LY6H LYPD5 LYPD6 LYPD6B MAD2L2 MAGI1 MAK MALL MAP1B MAP6 MAP7D2 MAPK12
MARK1 MARVELD3 MCAM MCC MCOLN3 MDFI MECOM MEGF11 MEGF6 MEIS2 MEIS3 MEIS3P1 MEIS3P2 MESP2 METTL21C MFSD2B MGAT3 MGAT5B MIR100HG MIR124-3 MIR125B1 MIR149 MIR152 MIR184 MIR199B
MIR204 MIR3154 MIR34B MIR34C MIR375 MKX MMP24 MNS1 MPP2 MPP3 MPPED2 MRAP2 MRAS MRGPRF MSANTD3-TMEFF1 MSI1 MSRB3 MSX2 MT1X MT2A MT3 MTSS1 MYBPC2 MYH10 MYH11
MYH14 MYO1B MYO1E MYOCD MYOF MYOM2 NAALAD2 NAV1 NECAB1 NEFH NEFM NES NEUROG2 NFE2 NGF NHLH2 NHSL1 NID1 NID2 NKAIN2 NKAPL NKX1-2 NKX2-4 NLGN1 NMBR
NMNAT2 NOL3 NOTO NOTUM NPAS1 NPB NPDC1 NPFFR1 NPFFR2 NPHS1 NPPB NPPC NPR1 NPY1R NPY2R NR2F2 NR5A2 NRCAM NRG2 NT5E NTN3 NTSR1 NUAK1 OBSL1 OLFM2
OLFML2B OLIG1 OLR1 OR14C36 OR1A1 OR1A2 OR2A12 OR2AG1 OR2AG2 OR2W1 OR4L1 OR5AU1 OR6C74 OR7A10 OR7A17 OR8B12 OSGIN1 OSMR OTOA OTOP2 OTOP3 OXR1 P2RY2 P2RY6 P4HA3
PACSIN1 PADI2 PALM PAQR5 PAQR9 PARD6G PATE1 PAWR PCDH10 PCDH17 PCDHA3 PCDHA4 PCDHB11 PCDHB12 PCDHB13 PCDHB3 PCDHB8 PCDHGA8 PCDHGB1 PCDHGB8P PCDHGC3 PCDHGC4 PCGF2 PCOLCE2 PCP4L1
PCSK1 PDE1C PDE4B PDE8B PDGFRA PDGFRB PDLIM1 PDLIM4 PDZD2 PEAR1 PENK PFN2 PGLYRP1 PHOSPHO1 PHOX2B PID1 PLA2G7 PLAC9 PLD5 PLEKHD1 PLEKHH1 PLK2 PLLP PLOD2 PLXDC2
PMP22 PNMA2 PNMT PODN POLR2F POM121L2 POMC PON3 POU3F2 PPM1H PPP1R14A PPP1R1A PPP1R1B PPP1R3C PPP1R42 PPP1R9A PRDM12 PREX2 PRKAG3 PRKCG PRKG2 PRLHR PRLR PRMT8 PROS1
PRR16 PRR18 PRRX1 PRSS56 PRTG PSD2 PTGDR PTGER3 PTGIS PTGR1 PTGS1 PTPN21 PTPN5 PTPRK PTPRO PTPRZ1 PTX3 PYGL RAB3C RAET1E RAET1G RAET1L RAMP1 RASAL2 RASD2
RASGEF1C RASL11B RBP7 RBPJL RCAN2 RDH13 REEP1 RESP18 RETN RFX4 RGMA RHBDF1 RHBG RHCG RHOBTB3 RHPN2 RHPN2P1 RIPPLY2 RND3 RNF223 ROBO2 ROR2 RPP25 RPRM RRAD
RTKN RTN1 RUNDC3A RUSC2 RXRG S1PR5 SAA4 SALL2 SAMD14 SBF2 SCARF2 SCGB3A1 SCN4B SCN8A SCRN1 SCRT2 SDK2 SEMG1 SEMG2 SERPINE2 SEZ6 SEZ6L2 SFRP1 SFTPC SGK1
SH3BGRL2 SH3PXD2B SHD SHE SHISA2 SHISA4 SHROOM1 SLC12A8 SLC15A1 SLC15A3 SLC22A10 SLC22A15 SLC22A16 SLC22A17 SLC22A25 SLC22A9 SLC25A27 SLC26A5 SLC26A8 SLC27A2 SLC2A4 SLC30A10 SLC30A2 SLC30A3 SLC35F1
SLC37A2 SLC38A3 SLC6A11 SLC6A17 SLC6A20 SLC6A3 SLC6A5 SLC7A10 SLC7A14 SLC8A2 SLCO5A1 SLFN14 SLIT2 SLPI SMAD1 SMAD6 SMO SMPDL3A SMTNL2 SNAI2 SNAP25 SNX22 SNX31 SOHLH2 SOSTDC1
SOWAHA SOX17 SOX5 SOX7 SP5 SP7 SP9 SPARC SPATA9 SPATS1 SPIB SPP1 SPRY1 SPRY4 SPSB4 SPTBN4 SPTSSB SRY SSTR2 SSTR5 ST6GALNAC2 STAC2 STARD6 STK32A STMN4
STXBP6 SUSD5 SVOP SYBU SYCP2L SYN2 SYNC SYT12 SYT14 SYT2 TAC1 TAL1 TANC1 TAS2R39 TBC1D16 TBC1D21 TCF24 TEKT3 TET1 TF TFAP2C TGFB1I1 TGFBI THBS2 THBS4
THSD7A TIMP3 TLL2 TLR2 TM6SF2 TMC5 TMC7 TMEFF1 TMEM100 TMEM132A TMEM145 TMEM151A TMEM176A TMEM176B TMEM181 TMEM215 TMEM54 TMEM63C TMOD1 TMT1B TNFRSF19 TNN TP73 TPD52L1 TRH
TRIM36 TRIM9 TRPC3 TRPV4 TSLP TSPAN11 TSPEAR TTBK1 TTLL7 TTPA TTYH1 TUBA8 TYMS UBTD1 UGGT2 ULBP1 ULBP2 ULBP3 USH1G USP43 VANGL2 VASH2 VEPH1 VSTM5 VWA3B
VWA5B1 VWA5B2 VWCE WDR35 WFDC10A WFDC10B WFDC11 WFDC2 WIF1 WNT10B WNT11 WNT2 WNT7B XKR7 ZBTB7C ZCCHC12 ZCCHC18 ZEB2 ZFPM2 ZFR2 ZIC1 ZNF385B ZNF516 ZNF629 ZYG11A
